# regulation of the force of heart contraction

Organism: Bos taurus
Source: Gene Ontology annotations
Aspect: biological process
Evidence codes: IBA biological aspect of ancestor; IEA electronic annotation; ISS sequence or structural similarity

Any process that modulates the extent of heart contraction, changing the force with which blood is propelled.

Genes annotated directly (5):
- MYH7 (myosin heavy chain 7): involved in, IEA
- SLC8A1 (solute carrier family 8 member A1): involved in, IBA; ISS
- MYL2 (myosin light chain 2): involved in, ISS
- GLRX3 (glutaredoxin 3): involved in, ISS; ISS PMID:18258855
- GRK2 (G protein-coupled receptor kinase 2): involved in, IBA

Further genes annotated to more specific terms (4):
ATP2B4, NOS1, RYR2, SLC9A1

Identifier: GO:0002026
Synonyms: cardiac inotropy; heart inotropy
Parent terms: is a regulation of heart contraction; is a regulation of biological quality
Child terms with annotated genes: regulation of the force of heart contraction by chemical signal (1); regulation of the force of heart contraction by cardiac conduction (1); positive regulation of the force of heart contraction (5); negative regulation of the force of heart contraction (1)
